Organism: Homo sapiens
Source: Harmonizome dataset DISEASES Text-mining Gene-Disease Association Evidence Scores
Set type: disease
Association: gene-disease associations from automated text-mining of biomedical literature
Measurement: association by text-mining

Genes (344):
ATXN3, APTX, SETX, PLEKHG4, CACNA1A, ATXN7, PDYN, SPTBN2, SACS, TWNK, ATXN10, PRKCG, GAD2, SIL1, TTPA, ATM, COQ8A, BEAN1, DPYSL5, SYNE1, ATXN2, PPP2R2B, KCNC3, TTBK2, ITPR1,
ANO10, DARS2, AFG3L2, ATCAY, WDR81, ATP8A2, L2HGDH, HOMER3, VLDLR, COQ2, PRNP, FXN, GRM1, NOP56, FGF14, ATXN1, PHF14, SRD5A3, ADCK2, ZFYVE26, GRID2, ARHGAP26, AMPH, POLG, AFP,
NPC1, FMR1, BCS1L, CYP27A1, KIF1C, CACNA2D2, COXFA4, DARS1, TBP, GAN, NPC2, ANKFY1, TDP1, SUMF1, CP, PDSS2, CNTNAP2, PTPRB, ATN1, CACNG2, GJC2, CHCHD10, ABHD12, SPG11, COQ9,
EIF2B5, SLC6A19, KCNA1, RELN, MRE11, SBF2, NFASC, MVK, SRSF9, ITM2B, CALB1, TGM6, ZIC4, EIF2B1, TRH, STUB1, SPG7, DDX19B, DNER, TRPC3, ZNF592, GBA2, PHYH, TOE1, HEXA,
MAPK8IP2, PTPRZ1, HTR1A, PIK3R5, CRIPT, DLGAP4, RBM10, CACNB4, NPHP1, BARHL1, COX20, TTC19, GABBR1, EIF2B4, MLC1, ATP2B2, KIF20B, DNMT1, INPP4A, CD79A, CLMN, KIF14, MTMR2, GDAP1, SLC1A6,
DPYSL4, TSHZ3, CA8, NPTX2, VIM, KCNC1, KCNC2, AP5Z1, FTL, RPL27A, PRX, PMM2, AFF2, PANK2, CBLN1, CHD6, SLC12A6, GLB1, SEZ6L2, CCDC88C, HEXB, POLR3B, ATP1A2, DNAJC19, FTH1,
SCN8A, PLA2G6, MIR4315-2, MIR4315-1, FOLR1, ENO2, SPG21, ETF1, SCAI, SLC25A15, HSPA5, HYCC1, POLR3A, KCNMA1, STRN, TMEM185A, SOX1, GPR4, GBX2, PARP9, KCNN3, CSTB, AHI1, CDK14, TSEN54,
NDUFV1, PARK7, PNKP, GLUD2, CERS1, GABRA3, NKX1-1, CST7, SURF1, KCND3, ARHGEF10, RNF115, SFTPC, NEDD4, CARD16, NUP62, PNMA2, LGR4, ACRBP, SMARCA1, GAD1, NEFL, CAMTA1, ATP2B3, PLP1,
QDPR, PSEN1, SLC17A7, STAC, ARSA, PIP5K1B, LSM1, GRIA2, LIG3, SLC1A5, REEP1, CYREN, CAMP, SPAST, KIF1B, CEP290, GRM5, MORF4, CTDP1, PHGDH, SYP, GFAP, KHSRP, XRCC1, EGR2,
JPH3, USP14, ROBO3, CLTRN, AK5, PCBD1, LGI1, PIK3CG, ABCB7, PEX2, MBTPS2, ZIC1, GNRH1, DPP6, SMUG1, TNC, TMEM67, ETFDH, TF, XPA, SIAH2, IMPACT, POMC, ZNF569, ZNF629,
ZNF763, ZNF501, NAGS, STIP1, FLOT2, IGF1, PCNT, NDRG1, ZNF44, APOH, RICTOR, FGF8, RAI1, SLC1A3, PAX6, TENM1, TPPP, FSCN3, BCL6B, MLF1, GHRH, RPS6KB2, SEPTIN3, NEU3, IREB2,
UBTF, VPS13A, KCNA2, ATP1A3, FTCD, NPAT, TTR, ACP2, NPHP3, MLLT3, FSCN2, SRSF1, ACO2, MFN2, CKAP5, GRIN2A, SDF4, CA1, SEL1L, SOX10, B4GALNT1, GML, GRIA1, DNAH8, HES4,
H2AX, GRIA3, GJA3, MAZ, CLCN2, BDNF, FNDC3A, PABPC1, PANK1, MANBA, ACO1, DCPS, HSD17B4, LITAF, GRIK1, AAAS, ZNF436, SATB2, CPT2, HINT1, TRPV6, NONO, HLA-DMA, FSCN1, FHIT,
CD163, TNFRSF14, NUCLEOLIN, RAD51, NPM1, CD68, DHH, OPA3, LYST, NPHP4, RPGRIP1L, AARS1, RAB3A, RD3, DNAJA1, KIF21A, EN2, THEM5, CLN6

Gene set: cerebellar disease
